Organism: Sus scrofa
Source: Gene Ontology annotations
Aspect: cellular component
Evidence codes: IBA biological aspect of ancestor

Genes annotated directly (1):
- BSN (bassoon presynaptic cytomatrix protein): is active in, IBA

GO term: cytoskeleton of presynaptic active zone
The specialized cytoskeletal matrix of the presynaptic active zone. It has specialized functions in organizing synaptic events such as immobilisation or translocation of synaptic vesicles, and assembling active zone components. It is believed to form a molecular scaffold that organizes neurotransmitter release sites.
Identifier: GO:0048788
Synonyms: active zone cytomatrix; pre-synaptic cytoskeletal matrix assembled at active zones; presynaptic cytomatrix assembled at active zones; presynaptic cytoskeletal matrix; presynaptic cytoskeletal matrix assembled at active zones
Parent terms: is a cortical cytoskeleton; is a presynaptic cytoskeleton; part of presynaptic active zone cytoplasmic component
